# GO0000794 condensed nuclear chromosome

Organism: Homo sapiens
Source: miEAA, miRWalk GO mature

microRNAs (68):
hsa-let-7b-5p, hsa-let-7d-5p, hsa-let-7e, hsa-let-7e-5p, hsa-miR-1-3p, hsa-miR-103a-3p, hsa-miR-1226-3p, hsa-miR-1229-3p, hsa-miR-124-3p, hsa-miR-128-3p, hsa-miR-1301-3p, hsa-miR-1303, hsa-miR-138-5p, hsa-miR-148b-3p, hsa-miR-149-5p, hsa-miR-15b-5p, hsa-miR-16-5p, hsa-miR-181a-5p, hsa-miR-181b-5p, hsa-miR-181c-5p, hsa-miR-181d-5p, hsa-miR-187-3p, hsa-miR-18a-3p, hsa-miR-192-5p, hsa-miR-193b-3p,
hsa-miR-197-3p, hsa-miR-204-5p, hsa-miR-20a-5p, hsa-miR-21-5p, hsa-miR-210-3p, hsa-miR-2110, hsa-miR-215-5p, hsa-miR-23b-3p, hsa-miR-24-3p, hsa-miR-26a-5p, hsa-miR-26b-5p, hsa-miR-30a-5p, hsa-miR-31-5p, hsa-miR-320a-3p, hsa-miR-324-3p, hsa-miR-328-3p, hsa-miR-331-3p, hsa-miR-335-5p, hsa-miR-339-5p, hsa-miR-340-5p, hsa-miR-34a-5p, hsa-miR-373-3p, hsa-miR-374b-5p, hsa-miR-375-3p, hsa-miR-421,
hsa-miR-423-3p, hsa-miR-424-5p, hsa-miR-425-5p, hsa-miR-455-3p, hsa-miR-484, hsa-miR-503-5p, hsa-miR-615-3p, hsa-miR-671-3p, hsa-miR-744-5p, hsa-miR-877-3p, hsa-miR-9-5p, hsa-miR-92a-1-5p, hsa-miR-92a-3p, hsa-miR-93-3p, hsa-miR-941, hsa-miR-98-5p, hsa-miR-99a-5p, hsa-miR-99b-5p
